microRNA set: regulation of release of sequestered calcium ion into cytosol by sarcoplasmic reticulum (GO:0010880)
Species: Rattus norvegicus
Database: miEAA, GO Annotations indirect mature

microRNAs (7):
rno-let-7a-5p, rno-miR-1-3p, rno-miR-181d-3p, rno-miR-26b-5p, rno-miR-290, rno-miR-30c-5p, rno-miR-543-5p
